Organism: Danio rerio
Source: Gene Ontology annotations
Aspect: molecular function
Evidence codes: IEA electronic annotation

Genes annotated directly (1):
- slc15a4 (solute carrier family 15 member 4): enables, IEA

GO term: L-histidine transmembrane transporter activity
Enables the transfer of L-histidine from one side of a membrane to the other. L-histidine is 2-amino-3-(1H-imidazol-4-yl)propanoic acid.
Identifier: GO:0005290
Parent terms: is a aromatic amino acid transmembrane transporter activity; is a basic amino acid transmembrane transporter activity; is a L-amino acid transmembrane transporter activity; is a azole transmembrane transporter activity
